# LMX1B (LIM homeobox transcription factor 1 beta)

Organism: Homo sapiens
Source: DoRothEA, low-confidence levels D and E
Confidence scale: A (highest, curated) to E (lowest, predicted from motifs or co-expression)

Confidence E, positive mode of regulation (301):
ABCA8, ABCC9, ABI2, ACER2, ADAM33, ADAMTS19, ADARB2, ADCYAP1R1, ADD1, ADGRD2, ADGRE2, AICDA, AK5, AKAP17A, AKR1B15, AMELY, ANGPTL6, APEX1, AQP6, ARHGAP28, ARHGDIG, ARHGEF10L, ARHGEF18, ARVCF, ASB11,
ASIC1, ATCAY, ATF7IP2, ATG7, AUTS2, B4GALNT4, BFAR, BNC2, BOC, BRD10, BRSK1, BTBD10, BZW2, C3AR1, C6orf132, CA5A, CACNA1D, CADM3, CADPS, CAMKK2, CARD14, CASKIN1, CASZ1, CCDC116, CD2AP,
CD320, CELF4, CENPB, CENPV, CFAP61, CGNL1, CHRD, CHST9, CHTF18, CLDN4, CLEC17A, CLEC4D, CLEC7A, CLECL1, COL28A1, COL4A1, COL4A4, COL6A1, COL9A3, COLGALT2, COMP, CORO2B, CPEB1, CPT1C, CRMP1,
CROCC, CYP27A1, DAB2IP, DBN1, DEFB107B, DGKZ, DHRS7C, DNM1, DYRK4, EBF3, EBLN1, EEIG1, EFCAB13, EIF2AK1, EIF4G3, ELAC2, EN1, EPB41L3, EPHB3, EVC2, FAIM2, FAM107B, FAM180B, FAM181B, FAM234B,
FAM78B, FAXC, FBLN1, FBLN2, FBXW10, FBXW10B, FCER2, FOCAD, FOLR1, FOXD3, FRMD4A, FZD7, GABBR1, GABRP, GAL3ST1, GJB6, GLI1, GLOD4, GPER1, GPM6B, GPR83, GRIK2, GRIK3, GRIN2D, HAP1,
HDAC9, IGSF21, IL17RD, IRX4, ITGAE, ITPR3, KANK1, KAT14, KCNF1, KCNMB4, KIAA0753, KIAA1210, KIAA1755, KIF7, KLC3, KLRB1, KLRG2, KLRK1, L1TD1, LACTB, LCAT, LDAH, LINGO1, LIPI, LITAF,
LMO1, LPCAT3, LRAT, LTBP3, MACROD2, MAK, MARCHF11, MED15, MEGF10, MEIOB, METTL3, MID1, MIR1915HG, MKRN2OS, MLANA, MLLT10, MPDZ, MPV17L, MTHFR, MYH4, MYH8, MYO15A, MYO15B, MYO7A, MYT1L,
NAV2, NLGN3, NLRP2, NME4, NPHS2, NRXN1, NSD2, OR10A4, OR4K2, OR51B4, OR52N4, OR7C2, OSGEP, PALM, PCGF3, PCM1, PDGFRL, PDYN, PDZD4, PLEKHA5, PODN, PODXL2, POLDIP3, PPARG, PRB1,
PRELID3A, PSMG4, PTCH2, PTN, PTX4, PZP, RAD51AP2, RAF1, RANBP9, RBBP9, RBFOX1, RBMY1F, REXO1, RFTN1, RGS12, RHBDL3, RNASE10, RNF207, ROBO3, ROR2, RPGRIP1, RPS15A, RPS7, RS1, SCGB1D2,
SDF2L1, SDHA, SEC14L5, SERGEF, SERPINB9, SH3KBP1, SIRPB2, SLC15A5, SLC52A1, SLCO1A2, SLCO1B1, SLCO1B3, SLCO1B7, SORCS2, SOSTDC1, SOX8, SRCIN1, SREBF1, ST6GALNAC2, STAC2, STAT6, STIM1, STK32A, STON2, SVOP,
TAS2R10, TAS2R19, TAS2R30, TAS2R50, TBC1D5, TBL1X, TCF3, TCF7L1, TENT4A, TFAP2A, TGIF1, THEM5, TMC4, TMEM184A, TMEM221, TMEM236, TMEM61, TMEM71, TMOD2, TNRC18, TNXB, TRAM2, TRIM17, TRIM22, TRIM6,
TRIM72, TSKS, TTC7A, TTLL3, TTYH1, UBE4B, UPF2, UTY, VPS53, VWF, WASHC1, WHRN, WIPI2, WNK1, WNK2, WNT11, XKR4, ZNF232, ZNF317, ZNF431, ZNF497, ZNF556, ZNF714, ZNF729, ZNF83,
ZSCAN10
